# TBX15 (T-box transcription factor 15)

Organism: Homo sapiens
Source: ChEA3 tissue library, hematopoietic
Content: genes co-expressed with the factor in samples of this tissue

Co-expressed genes (300):
LTBP2, FBN1, COL1A2, PCDHGA12, CD248, VEGFC, ISLR, COL3A1, CCN4, FN1, LPAR1, CLMP, FSTL1, BDKRB2, SCARA3, GNG12, PDGFRA, MRC2, COL6A1, MRGPRF, LAMC1, CCDC80, ITGBL1, IGFBP3, CEMIP,
SPOCK1, FAP, CDH11, LRP1, RPS6KA2, HOXC10, GPC1, FKBP10, CAV1, LOXL4, SERPINE2, THBS2, NT5E, MXRA8, RCN3, KCNMA1, PRRX1, SEMA3C, DDR2, BGN, ADAMTSL1, CHPF, SYT7, PCDHGC5, SLC1A1,
MEDAG, PTGFR, ADAMTS1, THY1, RGMB, NBL1, HTRA1, LOXL2, WNT5A, CLIC4, CAVIN1, NTN4, SERPINH1, VASN, IGFBP6, PLXNA1, PDGFRB, ABI3BP, PCDH18, FNDC4, WNT5B, COL12A1, LURAP1L, HSPB6, COL5A2,
SGCD, NIBAN2, NXPH4, ZCCHC24, COPZ2, TMEM171, CXCL6, COL5A1, COL1A1, ITGB5, MYOF, MMP14, B3GNT9, GAS6, PCDHGA4, AMOTL2, ERRFI1, LAMA4, GLIS2, EFEMP1, LOXL1, ADAM12, COXFA4L2, SPARC, ADAMTS12,
IFNWP19, ARMCX2, MXRA5, EFEMP2, LAMB2, TGFBI, LAMA2, TBX18, MMP2, AHNAK2, LOX, MEIS3P1, CCN1, TIMP3, PAMR1, MOXD1, SERPINE1, FAT1, SPATA18, TPM2, POSTN, PCOLCE, TMEM47, TRAM2, TNC,
CRLF1, COL16A1, PAPPA2, HSPG2, ADAMTS5, CA12, MFGE8, MEOX2, PLOD1, SH3PXD2B, GALNT5, PCDHGB5, OSMR, PLPP3, CD151, PLAT, ADORA1, PCOLCE2, COL6A2, KIRREL1, LRRC15, ITGB1, RND3, HEG1, RP11-834C11.12,
CERCAM, LTBP1, GPR39, COL5A3, ADAMTS15, MYO1B, ALDH1L2, TIMP2, KITLG, SNPH, HMCN1, OLFML3, TWIST2, WWTR1, EXT1, KRT33B, PLOD2, PSD3, PPP1R3C, NDST1, PRG4, DCBLD2, FLNC, AC008522.1, SSC5D,
CCKAR, GLIS1, KRT34, SIX2, SNX7, PLAU, NTM, BLID, CNOT12, IRS1, AC009237.17, AC009238.7, EPAS1, SCUBE3, HRCT1, SLIT2, KCNK2, ETV1, C1S, ANGPTL2, ANPEP, LAMB1, STC2, HSPB7, CEP170B,
EHD2, SEPTIN10, WLS, ITGA11, ITGAV, EPS8, CALU, CSPG4, SYDE1, RAB11FIP5, FIBIN, C1R, GPX8, EPB41L1, GREM1, CRABP2, CCN2, FOXD1, ZBTB47, RAPH1, PCDHGA2, IL1R1, CAVIN3, TIMP1, COL6A3,
FBXL7, KRTAP1-5, SNED1, ANTXR1, PXDN, PTX3, PARVA, LUM, TEAD1, TSPAN4, QSOX1, GPC6, KRTAP2-3, RARG, ADAMTS6, PEA15, P3H3, LRIG3, CCDC89, TGFBR2, EDIL3, RAB23, MXRA7, COMP, CRIM1,
ITPR3, IL26, TGM2, PRSS23, PPL, PDLIM4, KDELR2, RBPJP5, CD276, VEGFA, GLT8D2, GFPT2, CALD1, HAS3, XG, PAPPA, PPIC, HSPB8, CAP2, SFRP4, DPT, FST, COL4A2, SHC1, TMEM119,
SULF1, NFE2L1, CLDN11, PCDHGC3, DIP2C, OSR1, AP000322.53, CH507-396I9.3, OLFML2B, RP11-231C18.3, LMO7, CCND1, MFAP5, TUBB3, SHISAL1, JCAD, NOTCH3, BOK, ADM, SEMA7A, LHFPL6, C11orf87, SPSB1, IRX2-DT, GLIS3
